Gene set: hsa-miR-4527
Species: Homo sapiens
Database: Harmonizome dataset TargetScan Predicted Conserved microRNA Targets
Link: http://www.targetscan.org/cgi-bin/targetscan/vert_70/targetscan.cgi?mirg=hsa-miR-4527
Set type: microRNA
Association: target gene-microRNA associations predicted using conserved miRNA seed sequences
Measurement: association by computational motif search

Genes (149):
- ACSL1 (acyl-CoA synthetase long chain family member 1)
- ZNRF3 (zinc and ring finger 3)
- EXO5 (exonuclease 5)
- TENT2 (terminal nucleotidyltransferase 2)
- SASH1 (SAM and SH3 domain containing 1)
- AHCYL1 (adenosylhomocysteinase like 1)
- DPH5 (diphthamide biosynthesis 5)
- ILRUN (inflammation and lipid regulator with UBA-like and NBR1-like domains)
- CFL1 (cofilin 1)
- CD160 (CD160 molecule)
- LRP6 (LDL receptor related protein 6)
- ALPK3 (alpha kinase 3)
- SPIN1 (spindlin 1)
- FXR1 (FMR1 autosomal homolog 1)
- USP14 (ubiquitin specific peptidase 14)
- SAMD12 (sterile alpha motif domain containing 12)
- RAPGEF1 (Rap guanine nucleotide exchange factor 1)
- NCALD (neurocalcin delta)
- ATAD2B (ATPase family AAA domain containing 2B)
- CTDSPL (CTD small phosphatase like)
- GORASP2 (golgi reassembly stacking protein 2)
- DNAJC6 (DnaJ heat shock protein family (Hsp40) member C6)
- CD86 (CD86 molecule)
- CBX5 (chromobox 5)
- ZNF324 (zinc finger protein 324)
- MRFAP1 (Morf4 family associated protein 1)
- TLK1 (tousled like kinase 1)
- EPHB4 (EPH receptor B4)
- LRATD2 (LRAT domain containing 2)
- TMEM169 (transmembrane protein 169)
- GLUD1 (glutamate dehydrogenase 1)
- PNMA1 (PNMA family member 1)
- AGO2 (argonaute RISC catalytic component 2)
- BEND3 (BEN domain containing 3)
- COL4A6 (collagen type IV alpha 6 chain)
- PPP1R12A (protein phosphatase 1 regulatory subunit 12A)
- AMMECR1 (AMMECR nuclear protein 1)
- FAM78B (family with sequence similarity 78 member B)
- ALG9 (ALG9 alpha-1,2-mannosyltransferase)
- NOS1AP (nitric oxide synthase 1 adaptor protein)
- FOXO3 (forkhead box O3)
- OSER1 (oxidative stress responsive serine rich 1)
- CUX1 (cut like homeobox 1)
- DDX3Y (DEAD-box helicase 3 Y-linked)
- TASOR (transcription activation suppressor)
- NFASC (neurofascin)
- NDRG1 (N-myc downstream regulated 1)
- U2SURP (U2 snRNP associated SURP domain containing)
- MLLT6 (MLLT6, PHD finger containing)
- ADAMTS19 (ADAM metallopeptidase with thrombospondin type 1 motif 19)
- RALGPS1 (Ral GEF with PH domain and SH3 binding motif 1)
- PNMA2 (PNMA family member 2)
- DDX3X (DEAD-box helicase 3 X-linked)
- SMG5 (SMG5 nonsense mediated mRNA decay factor)
- LINC02914 (long independently transcribed non-coding RNA 2914)
- ZNF609 (zinc finger protein 609)
- ZNF322 (zinc finger protein 322)
- SP7 (Sp7 transcription factor)
- KRT82 (keratin 82)
- PAF1 (PAF1 component of Paf1/RNA polymerase II complex)
- ZNF687 (zinc finger protein 687)
- PFKFB3 (6-phosphofructo-2-kinase/fructose-2,6-biphosphatase 3)
- PCP4L1 (Purkinje cell protein 4 like 1)
- EIF4EBP2 (eukaryotic translation initiation factor 4E binding protein 2)
- IREB2 (iron responsive element binding protein 2)
- PRPF40A (pre-mRNA processing factor 40A)
- ACTC1 (actin alpha cardiac muscle 1)
- RBFOX2 (RNA binding fox-1 homolog 2)
- CLSTN1 (calsyntenin 1)
- RAB34 (RAB34, member RAS oncogene family)
- FAM53C (family with sequence similarity 53 member C)
- LMO4 (LIM domain only 4)
- ARHGAP35 (Rho GTPase activating protein 35)
- USH1G (USH1 protein network component sans)
- TTBK1 (tau tubulin kinase 1)
- RAB11FIP4 (RAB11 family interacting protein 4)
- SP1 (Sp1 transcription factor)
- MAP4 (microtubule associated protein 4)
- ARHGEF12 (Rho guanine nucleotide exchange factor 12)
- UBAP2L (ubiquitin associated protein 2 like)
- NNAT (neuronatin)
- PPP1R16B (protein phosphatase 1 regulatory subunit 16B)
- KIAA1328 (KIAA1328)
- SELENOT (selenoprotein T)
- ITPKC (inositol-trisphosphate 3-kinase C)
- LMBR1 (limb development membrane protein 1)
- B3GNT7 (UDP-GlcNAc:betaGal beta-1,3-N-acetylglucosaminyltransferase 7)
- LZTS3 (leucine zipper tumor suppressor family member 3)
- GPX4 (glutathione peroxidase 4)
- TIMM50 (translocase of inner mitochondrial membrane 50)
- UBE2Q1 (ubiquitin conjugating enzyme E2 Q1)
- THRB (thyroid hormone receptor beta)
- SPRYD3 (SPRY domain containing 3)
- LZTS2 (leucine zipper tumor suppressor 2)
- CHD2 (chromodomain helicase DNA binding protein 2)
- JPH4 (junctophilin 4)
- PSME3 (proteasome activator subunit 3)
- FGF14 (fibroblast growth factor 14)
- GDF11 (growth differentiation factor 11)
- TNFRSF19 (TNF receptor superfamily member 19)
- ACVR1B (activin A receptor type 1B)
- SIX5 (SIX homeobox 5)
- CTDSP2 (CTD small phosphatase 2)
- TRIL (TLR4 interactor with leucine rich repeats)
- SPTBN1 (spectrin beta, non-erythrocytic 1)
- MYO7A (myosin VIIA)
- IL21R (interleukin 21 receptor)
- EPOP (elongin BC and polycomb repressive complex 2 associated protein)
- SLC22A23 (solute carrier family 22 member 23)
- COL5A1 (collagen type V alpha 1 chain)
- DDI2 (DDI proteasomal shuttling factor 2)
- SLC27A4 (solute carrier family 27 member 4)
- LIF (LIF interleukin 6 family cytokine)
- UBE2Z (ubiquitin conjugating enzyme E2 Z)
- UNC5B (unc-5 netrin receptor B)
- E2F2 (E2F transcription factor 2)
- ZNF704 (zinc finger protein 704)
- PDPK1 (3-phosphoinositide dependent protein kinase 1)
- CNBP (CCHC-type zinc finger nucleic acid binding protein)
- TULP4 (TUB like protein 4)
- ALDH1A2 (aldehyde dehydrogenase 1 family member A2)
- RUNX1T1 (RUNX1 partner transcriptional co-repressor 1)
- PANK1 (pantothenate kinase 1)
- WIPF1 (WAS/WASL interacting protein family member 1)
- NFAT5 (nuclear factor of activated T cells 5)
- SRSF6 (serine and arginine rich splicing factor 6)
- RPGRIP1L (RPGRIP1 like)
- GRIK3 (glutamate ionotropic receptor kainate type subunit 3)
- TNRC6B (trinucleotide repeat containing adaptor 6B)
- AAK1 (AP2 associated kinase 1)
- SEC62 (SEC62 preprotein translocation factor)
- NLGN2 (neuroligin 2)
- PAG1 (phosphoprotein membrane anchor with glycosphingolipid microdomains 1)
- PGAP1 (post-GPI attachment to proteins inositol deacylase 1)
- KLF12 (KLF transcription factor 12)
- NRP2 (neuropilin 2)
- NALF2 (NALCN channel auxiliary factor 2)
- SOX11 (SRY-box transcription factor 11)
- ONECUT2 (one cut homeobox 2)
- TANC2 (tetratricopeptide repeat, ankyrin repeat and coiled-coil containing 2)
- ZCCHC24 (zinc finger CCHC-type containing 24)
- SLC6A6 (solute carrier family 6 member 6)
- PPARA (peroxisome proliferator activated receptor alpha)
- SLF2 (SMC5/6 complex localization factor 2)
- GTPBP1 (GTP binding protein 1)
- DSTYK (dual serine/threonine and tyrosine protein kinase)
- FMNL3 (formin like 3)
- ELFN2 (extracellular leucine rich repeat and fibronectin type III domain containing 2)
- NECTIN1 (nectin cell adhesion molecule 1)
